Focal polymicrogyria
Homo sapiens, Human Phenotype Ontology gene annotations

Polymicrogyria affecting one or multiple small areas of the cerebral cortex.

Identifier: HP:0032471
Parent terms: is a Polymicrogyria

Genes with this phenotype in their diseases (4):
- CILK1 (ciliogenesis associated kinase 1): endocrine-cerebro-osteodysplasia syndrome (OMIM:612651, 1/6)
- KAT5 (lysine acetyltransferase 5): neurodevelopmental disorder with dysmorphic facies, sleep disturbance, and brain abnormalities (OMIM:619103, 1/3)
- ODC1 (ornithine decarboxylase 1): neurodevelopmental disorder with alopecia and brain abnormalities (OMIM:619075, 1/4)
- TUBB (tubulin beta class I): complex cortical dysplasia with other brain malformations 6 (OMIM:615771, 1/3)
